positive regulation of corticotropin secretion
Gallus gallus, Gene Ontology annotations

Any process that activates or increases the frequency, rate or extent of the regulated release of corticotropin hormone from a cell.

Identifier: GO:0051461
Synonyms: positive regulation of ACTH secretion; positive regulation of adrenocorticotropic hormone secretion; positive regulation of adrenocorticotropin secretion; positive regulation of adrenotropic hormone secretion; positive regulation of adrenotropin secretion; positive regulation of corticotropic hormone secretion
Parent terms: is a positive regulation of multicellular organismal process; is a regulation of corticotropin secretion; is a positive regulation of peptide hormone secretion
Regulates: positively regulates corticotropin secretion
Aspect: biological process
Evidence codes: IBA biological aspect of ancestor; IEA electronic annotation; ISS sequence or structural similarity

Genes annotated directly (3):
- CRHR1 (corticotropin releasing hormone receptor 1): involved in, ISS
- GHRL (ghrelin/obestatin prepropeptide): involved in, IEA
- LOC121110414 (corticoliberin-like): involved in, IBA; IEA
